# U12 snRNP

Organism: Drosophila melanogaster
Source: Gene Ontology annotations
Aspect: cellular component
Evidence codes: IDA direct assay; IEA electronic annotation; ISS sequence or structural similarity

A ribonucleoprotein complex that contains small nuclear RNA U12, a heptameric ring of Sm proteins, as well as several proteins that are unique to the U12 snRNP, most of which remain associated with the U12 snRNA both while the U12 snRNP is free or assembled into a series of spliceosomal complexes.

Genes annotated directly (2):
- CG44249 (uncharacterized protein): part of, IDA PMID:15210936
- snRNA:U12 (small nuclear RNA U12): part of, IEA; ISS PMID:10908584

Identifier: GO:0005693
Synonyms: snRNP U12
Parent terms: is a spliceosomal snRNP complex
